Organism: Homo sapiens
Source: Human Phenotype Ontology gene annotations

Genes with this phenotype in their diseases (11):
- MDGA2 (MAM domain containing glycosylphosphatidylinositol anchor 2): developmental and epileptic encephalopathy 122 (OMIM:621608, 1/2)
- RNU4ATAC (RNA, U4atac small nuclear): Roifman syndrome (ORPHA:353298, frequent)
- KDM5A (lysine demethylase 5A): El Hayek-Chahrour neurodevelopmental disorder (OMIM:620820, 1/5)
- RNU4-2 (RNA, U4 small nuclear 2): neurodevelopmental disorder with hypotonia, brain anomalies, distinctive facies, and absent language (OMIM:620851, 3/45)
- CAMTA1 (calmodulin binding transcription activator 1): cerebellar dysfunction with variable cognitive and behavioral abnormalities (OMIM:614756, 4/4)
- SLITRK2 (SLIT and NTRK like family member 2): intellectual developmental disorder, X-linked 111 (OMIM:301107, 1/6)
- NEK1 (NIMA related kinase 1): amyotrophic lateral sclerosis, susceptibility to, 24 (OMIM:617892, 1/3)
- BICRA (BRD4 interacting chromatin remodeling complex associated protein): Coffin-Siris syndrome 12 (OMIM:619325, 1/12)
- CPA6 (carboxypeptidase A6): febrile seizures, familial, 11 (OMIM:614418, 1/4)
- GRM7 (glutamate metabotropic receptor 7): neurodevelopmental disorder with seizures, hypotonia, and brain imaging abnormalities (OMIM:618922, 2/9)
- ABCA7 (ATP binding cassette subfamily A member 7): Alzheimer disease 9 (OMIM:608907)

Phenotype: Hippocampal atrophy
Partial or complete wasting (loss) of hippocampus tissue that was once present.
Identifier: HP:0410170
Synonyms: Atrophy of the hippocampus; Degeneration of the hippocampus
Parent terms: is a Temporal cortical atrophy; is a Abnormal hippocampus morphology
